Disease: cardiofaciocutaneous syndrome 2
Species: Homo sapiens
Database: GenCC gene-disease validity submissions
Identifier: MONDO:0014112

Genes (1):
- KRAS (KRas proto-oncogene, GTPase): moderate (autosomal dominant, Ambry Genetics); strong (autosomal dominant, Genomics England PanelApp) PMID:21396583; strong (autosomal dominant, Labcorp Genetics (formerly Invitae)) PMID:16474404; definitive (autosomal dominant, G2P); 1 more
